Disease: craniosynostosis
Species: Danio rerio
Database: Alliance of Genome Resources disease annotations
Description: A synostosis that results in premature fusion located in skull.
Identifier: DOID:2340
Synonyms: acrocephaly; Brachycephaly; craniostenoses; Craniostenosis; craniosynostoses; Craniosynostosis, nonsyndromic unicoronal
Parent terms: is a synostosis; is a Craniofacial Abnormalities
Child terms with annotated genes: Loeys-Dietz syndrome (12); cranioectodermal dysplasia (4); Baller-Gerold syndrome (1); Beare-Stevenson cutis gyrata syndrome (1); Cole-Carpenter syndrome (2); 3MC syndrome 1 (1); Muenke syndrome (1); craniosynostosis 7 (2); craniosynostosis 6 (1); craniosynostosis 2 (2); craniosynostosis 1 (2); craniosynostosis 3 (1); craniosynostosis 4 (1); brachycephaly, trichomegaly, and developmental delay (1); craniosynostosis-scoliosis syndrome (2); frontonasal dysplasia 2 (2); Antley-Bixler syndrome (3); Jackson-Weiss syndrome (3); C syndrome (1); acrocephalosyndactylia (10); Crouzon syndrome (48)
Evidence codes: IEA electronic annotation; TAS traceable author statement

Associated genes (22):
- adamtsl4 (ADAMTS like 4): implicated, TAS (ucl6) PMID:40784650
- alx4a (ALX homeobox 4a): implicated via orthology, IEA based on ALX4 (Hsa)
- alx4b (ALX homeobox 4b): implicated via orthology, IEA based on ALX4 (Hsa)
- axin2 (axin 2 (conductin, axil)): implicated via orthology, IEA based on Axin2 (Mmu)
- bbs9 (Bardet-Biedl syndrome 9): implicated via orthology, IEA based on BBS9 (Hsa)
- cyp26b1 (cytochrome P450 family 26 subfamily B member 1): implicated, TAS (t24295) PMID:22019272
- fgfr2 (fibroblast growth factor receptor 2): implicated via orthology, IEA based on FGFR2 (Hsa)
- fgfr3 (fibroblast growth factor receptor 3): implicated via orthology, IEA based on FGFR3 (Hsa)
- flna (filamin A, alpha (actin binding protein 280)): implicated via orthology, IEA based on FLNA (Hsa)
- frem1a (Fras1 related extracellular matrix 1a): implicated via orthology, IEA based on FREM1 (Hsa)
- frem1b (Fras1 related extracellular matrix 1b): implicated via orthology, IEA based on FREM1 (Hsa)
- gnas (GNAS complex locus): implicated, TAS (njm4) PMID:41307550
- il11ra (interleukin 11 receptor subunit alpha): implicated via orthology, IEA based on IL11RA (Hsa)
- msx2a (muscle segment homeobox 2a): implicated via orthology, IEA based on MSX2 (Hsa), Msx2 (Mmu)
- msx2b (muscle segment homeobox 2b): implicated via orthology, IEA based on MSX2 (Hsa), Msx2 (Mmu)
- neil1 (nei-like DNA glycosylase 1): implicated via orthology, IEA based on Neil1 (Rno)
- nog1 (noggin 1): implicated via orthology, IEA based on NOG (Hsa)
- nog3 (noggin 3): implicated via orthology, IEA based on NOG (Hsa)
- ppp3ca (protein phosphatase 3, catalytic subunit, alpha isozyme): implicated via orthology, IEA based on PPP3CA (Hsa)
- ppp3cb (protein phosphatase 3, catalytic subunit, beta isozyme): implicated via orthology, IEA based on PPP3CA (Hsa)
- skia (SKI proto-oncogene a): implicated, TAS PMID:23023332
- skib (SKI proto-oncogene b): implicated, TAS PMID:23023332

Further genes annotated to more specific terms (86):
blk, dhodh, dhrs3a, dhrs3b, ednraa, ednrab, eftud2, erf, fgfr1a, fgfr1b, foxi2, foxi3a, foxi3b, frk, fyna, fynb, gja1a, gja1b, gli3, ift122, ift140, lck, llcp, lyn, masp1,
megf8, myh6, myh7, myh7l, myhb, myhc4, myhz1.1, myhz1.1l, myhz1.2, myhz1.3, myhz2, nolc1, ormdl1, ormdl2, ormdl3, p4hb, polr1a, polr1b, polr1c, polr1d, pora, porb, ptk6b, rab23, recql4,
rps23, rps28, sec24d, sf3b2, sf3b4, si:ch1073-15f19.2, smad2, smad3a, smad3b, smad6a, smad6b, smyhc1, smyhc2, smyhc3, specc1la, specc1lb, src, tcf12, tgfb2, tgfb3, tgfbr1a, tgfbr1b, tgfbr2a, tgfbr2b, tsr2,
twist1a, twist1b, twist2, twist3, wdr19, wdr35, yes1, yrk, zic1, zic3, zswim6
